ZNF248 human tf ARCHS4 coexpression
Homo sapiens, Enrichr library ARCHS4 TFs Coexp

Set type: genes whose expression correlates most with the named gene across public RNA-seq samples
Resource: http://amp.pharm.mssm.edu/archs4

Genes (299):
AASDHPPT, ABI2, AC011753.6, AC017078.1, AC019084.7, AC069154.4, AC079767.3, AC090945.1, AC133141.1, ACTL6B, ADD2, ADGRB3, AGPAT4, AKAP6, AKT3, AL135791.1, AL356289.1, AMER2, ANKRD36B, ANKRD46, ANKS1B, APBA2, APBB1, APC, ARHGAP21,
ARK2C, ASTN1, ATAT1, ATF2, ATP5PFP1, ATP6V1G2, BEX1, BEX4, BLCAP, BRWD1, C14orf132, CACNA1C, CACNA1E, CACNB4, CADM1, CALM1P1, CAMK1G, CCDC184, CCDC88A, CD200, CDK5R1, CELF3, CELF5, CEP170, CIBAR1,
CLASP2, CLIP3, CLN5, CLNK, CLVS2, CNIH2, CPLANE1, CPT1C, CRMP1, CSRNP3, CTD-2651B20.2, CTD-3105H18.5, CTNNA2, DCLK1, DIO2, DISP3, DIXDC1, DLG2, DNER, DPYSL4, DPYSL5, E2F3P2, ELAVL2, ELAVL4, ENO2,
ENOX1, EPHA4, EPM2AIP1, FAM13C, FAM229B, FANCC, FAUP2, FBXL16, FEZ1, FNBP1L, FNDC9, FXYD6, FZD3, GABRA2, GDAP1L1, GET1, GNG2, GPM6A, GPR162, GRIA1, GRIA2, GRIA4, GRM3, GSTA4, HDHD2,
HMCN2, HNRNPCP7, HSD11B1L, HSDL1, IGSF1, INA, ISLR2, JAKMIP2, JPT1, KBTBD6, KHDRBS2, KIAA1549, KIAA1958, KIDINS220, KIF21A, KIF3A, KIF5C, KIFAP3, KLC1, KLHL7, LDOC1, LPP, LRRC49, LRRC7, LRRTM2,
LSAMP, LY6H, MACROH2A2, MAGED4, MAGED4B, MAGEH1, MAP1B, MAP2, MAP6, MAPK10, MAPK8, MAPRE2, MARCHF6, MCF2, MKRN3, MLLT11, MTCO2P2, MYOCD, MYT1L, NARF, NCAM1, NDN, NEDD4L, NGRN, NMNAT2,
NOVA1, NREP, NRXN3, NSG2, NUDT11, NUDT3, NYAP2, OPRM1, PAFAH1B3, PAK3, PBX1, PCDHA13, PCDHB15, PCDHB2, PCNX4, PFN2, PHF14, PHOSPHO2, PIK3R3, PJA1, PJA2, PKIA, PNISR, PNMA1, PNMA8A,
POU3F3, PPFIA2, PPP1R12B, PPP1R12BP1, PREPL, PRMT8, PRRT2, PTPN5, PTPRD, PTPRO, RAB3A, RAB3IP, RALGPS1, RBFOX2, REEP1, RFPL1, RIMKLA, RIMKLB, RP1-52D1.1, RP11-17M15.2, RP11-1G11.2, RP11-290L7.3, RP11-302F12.1, RP11-449H3.2, RP11-452K20.1,
RP11-458I7.1, RP11-490D19.8, RP11-589M4.4, RP11-708H21.1, RP11-83J16.3, RP11-8P13.1, RP13-88F20.1, RP4-740C4.5, RP5-878I13.1, RPL17P37, RPL7P27, RPL9P2, RPS12P2, RPS24P16, RPS6KL1, RTN1, RTN3, RTP1, RUFY2, RUFY3, RUNDC3B, SCN2A, SCN3A, SCN3B, SDHDP6,
SEC61A2, SEPTIN3, SERINC1, SETBP1, SEZ6L, SGIP1, SLC16A14, SLC35E2B, SLITRK3, SLMAP, SMAD1, SMIM18, SOX11, SOX14, SP9, SPCS2P3, SREK1, SRGAP3, SRSF12, SSBP2, ST8SIA2, STK33P1, STMN1, STMN4, STOX2,
STX7, STXBP1, STXBP5L, SYT1, SYT11, SYT3, TAGLN3, TCAF1, TCEAL5, TERF2IP, TMEM130, TMEM169, TMEM25, TMEM35A, TMEM59L, TMEM8B, TMOD2, TNKS, TRIM2, TRIM36, TRMT112P3, TRO, TSPAN7, TTBK2, TTC3,
TTC9B, TTLL7, TUBA1A, TUBB2A, TUBB2B, TUBB3, TUT4, UBAP1L, UBE3A, UCHL1, USP11, VEZT, WASF1, WSB1, YWHAQ, ZC2HC1A, ZNF112, ZNF292, ZNF319, ZNF540, ZNF821, ZNF883, ZNF91, ZSCAN18
